Organism: Rattus norvegicus
Source: Rat Genome Database disease ontology annotations
Further genes annotated only to more specific terms: 387
Evidence codes: IMP mutant phenotype; ISO sequence orthology; ISS sequence or structural similarity

Genes annotated directly (28):
- Ttc19 (tetratricopeptide repeat domain 19): ISO from CTD PMID:21278747
- Ptger2 (prostaglandin E receptor 2): ISO from CTD PMID:10359563
- Cdkn1b<em4Musc>: IMP PMID:30893315
- Lepr (leptin receptor): ISO from CTD PMID:15093691 | treatment, ISO PMID:16284652
- Atm<m1Kyo>: IMP PMID:27895165
- Cdc23 (cell division cycle 23): ISS from MouseDO
- Atm<em1Kyo>: IMP PMID:28007901
- Ehmt2 (euchromatic histone lysine methyltransferase 2): ISO from CTD PMID:25975992
- Fanca (FA complementation group A): ISO PMID:10915769
- Ccdc39 (coiled-coil domain 39 molecular ruler complex subunit): ISO from ClinVar PMID:16199547
- Esr1 (estrogen receptor 1): IMP PMID:24506075
- Dnah11 (dynein, axonemal, heavy chain 11): ISO from ClinVar PMID:25741868
- Brca2 (BRCA2, DNA repair associated): IMP PMID:12754522
- Esr1<em1Soar>: IMP PMID:24506075
- Atm (ATM serine/threonine kinase): IMP PMID:27895165; IMP PMID:28007901
- Csf1r (colony stimulating factor 1 receptor): IMP PMID:30249809
- Csf1r<tm(EGFP)Tset>: IMP PMID:30249809
- Adam7 (ADAM metallopeptidase domain 7): ISO PMID:26246218
- Nphp4 (nephrocystin 4): ISO from ClinVar PMID:12205563
- Brca2m1Uwm: IMP PMID:12754522
- Kl (Klotho): ISO from CTD PMID:9363890
- Dnaaf11 (dynein axonemal assembly factor 11): ISO from ClinVar PMID:28492532
- Adgrg2 (adhesion G protein-coupled receptor G2): ISO from ClinVar PMID:25741868
- Dicer1 (dicer 1 ribonuclease III): ISO PMID:25525274
- Cdkn1b (cyclin-dependent kinase inhibitor 1B): IMP PMID:30893315
- Fgfr1 (Fibroblast growth factor receptor 1): ISO from ClinVar PMID:25741868
- Cdkn1b<em1Musc>: IMP PMID:30893315
- Cftr (CF transmembrane conductance regulator): ISO from ClinVar PMID:10439967

Disease: infertility
A reduced or absent capacity to reproduce.
Identifier: DOID:5223
Synonyms: male and female infertility; reproductive sterility; sterility; sub-fertility; subfertility
Parent terms: is a female reproductive system disease; is a male reproductive system disease
Child terms with annotated genes: male infertility (332); Female Infertility (72)
